Phenotype: abnormal cholangiocyte primary cilium morphology
Species: Mus musculus
Database: Mouse Genome Informatics, Mammalian Phenotype annotations of single-gene genotypes
Description: any structural anomaly of the primary cilia found on the epithelial cells of the bile duct and extending from their apical membrane into the ductal lumen
Identifier: MP:0012238
Synonyms: abnormal cholangiocyte cilia
Parent terms: is a abnormal cholangiocyte morphology; is a abnormal nonmotile primary cilium morphology

Genes whose perturbation gives this phenotype (3):
- Pkd2 (polycystin 2, transient receptor potential cation channel): Pkd2<tm1Som>/Pkd2<tm2Som> PMID:20093497
- Anks6 (ankyrin repeat and sterile alpha motif domain containing 6): Anks6<tm1d(KOMP)Wtsi>/Anks6<tm1d(KOMP)Wtsi> PMID:32886109
- Pkhd1 (polycystic kidney and hepatic disease 1): Pkhd1<tm1Cjwa>/Pkhd1<tm1Cjwa> PMID:17519956
